Organism: Homo sapiens
Source: Probes & Drugs

Targets (25):
- CA1 (carbonic anhydrase 1): biochemical pActivity 5.85
- CA12 (carbonic anhydrase 12): biochemical pActivity 4.36
- CA13 (carbonic anhydrase 13): biochemical pActivity 4.94
- CA14 (carbonic anhydrase 14): biochemical pActivity 6.0
- CA15: biochemical pActivity 5.0
- CA2 (carbonic anhydrase 2): biochemical pActivity 5.96
- CA3 (carbonic anhydrase 3): biochemical pActivity 4.94
- CA4 (carbonic anhydrase 4): biochemical pActivity 6.95
- CA5A (carbonic anhydrase 5A): biochemical pActivity 5.91
- CA5B (carbonic anhydrase 5B): biochemical pActivity 5.84
- CA6 (carbonic anhydrase 6): biochemical pActivity 5.85
- CA7 (carbonic anhydrase 7): biochemical pActivity 5.91
- CA9 (carbonic anhydrase 9): biochemical pActivity 5.86
- CHRM1 (cholinergic receptor muscarinic 1): biochemical pActivity 5.05
- CYP1A2 (cytochrome P450 family 1 subfamily A member 2): biochemical pActivity 4.5
- CYP2C9 (cytochrome P450 family 2 subfamily C member 9): biochemical pActivity 4.9
- F13A1 (coagulation factor XIII A chain): biochemical pActivity 4.0
- FFP: biochemical pActivity 4.4
- KCNJ2 (potassium inwardly rectifying channel subfamily J member 2): antagonist; biochemical pActivity 8.1
- KCNJ4 (potassium inwardly rectifying channel subfamily J member 4): antagonist
- LMNA (lamin A/C): biochemical pActivity 5.25
- MTOR (mechanistic target of rapamycin kinase): cellular pActivity 4.61
- PKM (pyruvate kinase M1/2): biochemical pActivity 5.85
- THPO (thrombopoietin): biochemical pActivity 5.2
- TXNRD1 (thioredoxin reductase 1): inhibitor

Compound: SPERMIDINE
